Organism: Saccharomyces cerevisiae S288C
Source: Gene Ontology annotations
Aspect: biological process
Evidence codes: IEA electronic annotation

Genes annotated directly: involved in, IEA (4):
- SNF8 (ESCRT-II subunit protein SNF8)
- SRN2 (ESCRT-I subunit protein SRN2)
- STP22 (ubiquitin-binding ESCRT-I subunit protein STP22)
- VPS28 (ESCRT-I subunit protein VPS28)

Further genes annotated to more specific terms (124):
COS6, RAS2, VPS65, ATG2, ATG10, ATG3, VPS71, TRS130, ATG34, UBC13, HFL1, COG1, APE1, VPS53, ATG5, ATG13, EAR1, TLG2, VAM7, MVB12, VPS33, HSE1, VPS52, ATG7, COG6,
TRE1, TRS85, ATG20, COS12, VPS41, COS7, VPS13, CDC48, VAC8, COG2, VPS63, ROY1, APM3, VPS70, COG3, MMS2, COS2, COG5, VPS21, VPS54, COG4, APL6, VPS1, YPT53, VTH1,
YNR065C, MVP1, COS1, PEP12, BSD2, TRE2, VPS16, VPS69, PEP4, YPT6, ATG1, SSH4, GGA2, ATG23, YPT7, VTH2, COS9, YPP1, VPS9, ATG8, ATG12, VPS68, VPS61, SNX4, ATG14,
ATG4, YPT52, COS10, ATG27, SPL2, COS4, LOA1, VPS27, VPS64, BRO1, YNR066C, APS3, VPS8, VPS73, VID24, VPS15, COS5, VPS36, COG8, VMA3, GGA1, APL5, ATG41, VPS30, PEP1,
VPS51, MON1, DID2, CCZ1, ATG18, RSP5, VPS3, ARL1, COS3, COS8, ATG9, BET3, MON2, ATG16, VPS45, ATG11, DDI1, VPS62, YPT1, VPS25, ARP2, ATG21, BOR1, COG7

GO term: establishment of protein localization to vacuole
The directed movement of a protein to a specific location in a vacuole.
Identifier: GO:0072666
Synonyms: establishment of protein localisation to vacuole
Parent terms: is a establishment of protein localization to organelle
Child terms with annotated genes: protein targeting to vacuole (107); protein transport to vacuole involved in ubiquitin-dependent protein catabolic process via the multivesicular body sorting pathway (27)
